ZNF750 (zinc finger protein 750)
Homo sapiens, ChIP-Atlas target genes

Method: ChIP-seq peaks within 5 kb of the transcription start site, averaged over public experiments; at most 1,000 genes are listed

Genes ranked by mean peak score (1000):
CTNNAL1, RAB15, RBM45, PDE11A, RFFL, KRT8, CCNG2, HNF4A, MICA, LAMB3, PLEC, RBM28, VEZF1, KIAA0040, HHIPL2, ZCCHC3, NEDD9, RAB32, LSMEM1, ANKRD10, MICB, MXRA5, TJAP1, COX7A2L, PDSS1,
ITGB1, TRIM52, DENND2B, PLK3, MFN2, DDB2, SREBF1, CBLB, IQANK1, ITPKC, COQ8B, ADGRE5, NAA38, CHD3, MTFP1, SDHA, CCDC127, CLDN7, ZC3HAV1L, DST, SACK1A, LRRC56, HRAS, USP2, USP11,
COQ8A, ZFAT, RNF145, POGLUT2, BIVM, SEMA3C, C19orf53, SMYD3, ZNF155, CRLS1, AMDHD2, SLC35A5, ATG3, SMARCAL1, ALG10, SHISA5, CCM2, TRIM56, INO80, SMARCD2, TSTD2, NCBP1, FRY, PPARG, ARHGAP30,
SRSF1, PTTG1IP, CEP63, ANAPC13, COL4A2, COL4A1, GBA1, NAALADL2, ZNHIT1, PLOD3, MRPL22, GEMIN5, FRA10AC1, ZNF768, MPC2, DCAF6, AP2B1, AP3D1, PRKAR1B, STX1A, ERLIN1, SMAD4, FRG1, ZNF223, LAMA3,
PARP1, DTX4, MRPL44, SIRT4, CCZ1B, CFAP45, UXS1, KLF9, ADH5, FAP, ITGB4, CLMP, CHST3, TUBB, MDC1, AKAP1, ATP5MF-PTCD1, ATP5MF, PTP4A1, G3BP2, PDLIM1, RAD51AP1, DENND5A, FERRY3, BAIAP2,
DGKD, FZR1, DOHH, ATXN7L2, CDH3, DHX9, SPRR1B, HELZ, TASP1, PRKACG, PPFIBP2, THEMIS, MT1B, SERPINH1, LFNG, NXF1, MTA2, FREM2, ARK2N, ACSF2, RCE1, PACS1, AGAP11, ADIRF, ZNF487,
ZNF398, TRIM55, TATDN3, NSL1, IGFL1, SPRED2, STK17A, ZGRF1, PRPF3, LARP7, GPNMB, IL11, UHRF2, KISS1, PITPNM3, TMTC3, CHD1, CEP290, ABRA, KIAA1217, TYW3, CRYZ, SNX5, MGME1, MAP1S,
INKA2, DDX20, MARVELD3, PITPNM1, ARID3B, LYRM1, DCUN1D3, PTPN13, WDR81, ZNF750, CDC73, ZNF274, FOXN4, WRN, PURG, ZYX, FAM131B, AARS2, ZBTB20, COMT, TLN1, CREB3, B3GALT2, BPGM, SLC1A7,
NDC80, METTL4, TTC6, HGSNAT, FOXA1, TUBA1B, WWP1, SH3PXD2A, PARN, MMP10, BFAR, RAB8B, DTNA, TRAF4, FAM161B, COQ6, TNS4, ZNF501, UIMC1, NUDT5, KRT15, CDC123, CORO6, PKIB, STUB1,
RHBDL1, TINAGL1, LUC7L2, DUT, CEP15, CARD17P, PHF12, ZNF79, HSFX4, ANKRD36C, NME7, BLZF1, SOS2, NKAIN2, LIPE, IRF6, ARID5A, PLPBP, PRSS41, ANKRD36, KRT17, RPL24, RASL10B, FRAT2, COL7A1,
ANKRD36B, NAPEPLD, MYO10, CLEC7A, CCL3L3, CCL3L1, CCL3, ENTPD6, RNPS1, BROX, AIDA, FCSK, PRSS23, LRMDA, KRTAP4-12, UCHL5, RO60, TRIM27, CDK5RAP3, IFNK, TNRC6A, ZNF329, HIBCH, CRNKL1, CFAP61,
MRPS35, MCM3, XRN2, PHLDB2, HSFX3, EOLA1, CLEC4OP, POU5F1, ARLN, TOPORS, TZMP1, SLC20A1, GPRC5A, PAFAH1B2, HOMEZ, SLC7A7, LIMK2, GJA1, RGL2, RBL2, SLC38A5, FTSJ1, ANKRD12, SF3A3, ZNF628,
CDC14B, VPS37B, PTEN, KLLN, ANP32A, CCND1, ZSCAN25, PRRC2B, COXFA4L2, AGRN, CCDC149, POFUT3, MTRNR2L8, CMBL, SLC5A12, STARD13, ASAH1, GPR84, CENPN, TGM3, DHX33, SLC39A1, CREB3L4, GPR180, TMEM150A,
ZNF142, BCS1L, METTL3, ANGPT2, PRR13, CSTA, GPI, ZNF169, LPIN2, ELOVL1, SEMA3E, RUVBL2, GYS1, PCARE, GTF3C2, PDP1, HPDL, UMAD1, SESTD1, MTCL2, SLC12A4, RIOX2, PGM1, SLC30A2, SEPTIN9,
S100A13, S100A1, HGFAC, ZDHHC20, NAGK, ARTN, OSBPL1A, ORAI3, RGS4, S100A16, EPB42, B3GNT3, NCOA1, NEU1, ETHE1, FUT3, THAP6, PLAAT2, DEPDC7, OR52K1, ARHGDIA, STX3, CSTF2, ZC3HC1, MTR,
MSGN1, KLF8, BIN1, HAPSTR1, SLC27A1, SEMA5A, CD46, TMEM184B, SLC35D1, TFPI2, LRP2BP, EPHX3, RETREG1, MTRNR2L2, MSH3, DHFR, SEMA7A, MACROH2A1, MYC, CD276, KRT14, KIF2A, NANP, MAT2B, ATP8B3,
POLR2D, NUDT19, MAGI1, EHMT1, SLC17A4, PXN, MAB21L4, MTFR2, MRPS24, GTF2H2C_2, GTF2H2C, PAPOLA, H4C7, H4C6, CUL4B, SLC35H1, VAMP1, P3H2, CNN2, GTF2I, IPMK, CISD1, TRIL, TPMT, KDM1B,
ZG16, PAX8, NF1, PPP1R13L, POLR1G, FAR1, CCDC15, AP2A2, TXNIP, CDC20, TATDN1, NDUFB9, CCZ1, TMEM33, P4HA1, LBR, DPYSL2, CABYR, SNX17, EIF2B4, SECTM1, SEC22B, ARHGAP4, SLPI, GGNBP2,
MGAT3, STK10, LAMC1, COL17A1, USP31, PNLIPRP3, GMFB, TUFM, SH2B1, SFR1, ACP6, ZNF428, NRARP, CASP3, AMOT, TRIP10, GPR108, BCL2L1, TBCCD1, DNAJB11, MAPK9, SLC17A6, PEDS1-UBE2V1, PEDS1, XCR1,
WEE1, THG1L, SEC14L1, CSPG4, FTL, RESF1, CAV1, SUN1, VHL, MPZL2, KLRC3, DPP3, SGMS1, POU2F2, KLF1, DNASE2, HEY2, SKP1, TMEM237, WDR54, SPSB4, C2orf81, RPS5, NADK, TMBIM1,
ITGAV, CPOX, TMC5, SLC34A1, GNAL, CD164, ZMYND15, CXCL16, CSTB, PPP5D1P, FHIP2A, CALM3, IGSF9, BRD7, ZNF667, PAN2, IL23A, MORF4L1, LONP2, ABCC11, ZNF189, MRPL50, INPPL1, PDGFB, FBXO4,
ZBTB10, BRI3, ZNF862, PRKAB1, ESRRG, CELF4, MUS81, CFL1, TAP1, PSMB9, TCP1, MRPL18, WDR11, PANK2, CAMP, MAD2L1BP, GTPBP2, SLC25A45, FRMD8, SASS6, INSL4, MSH5, DDAH2, CLIC1, ALG10B,
ATIC, H3C15, H3C14, H2AC19, H2AC18, SLC45A4, HES1, SLC39A13, HEBP2, ARHGAP32, CITED4, STK3, SLC30A1, OSR2, NAPRT, MROH6, RPL37, SH3BP4, RHOBTB2, RAMP1, PHF3, RNF5, AGPAT1, RABGGTA, IL7R,
PLRG1, NHSL3, PFDN2, NIT1, NCKAP5L, SNRPE, ELOVL6, MCC, SHC1, GAS1, CKS1B, PPM1M, PKP2, UTS2B, CCDC50, TMPPE, GLB1, H4C12, RGL1, PTAFR, PNO1, SET, PTPN1, LSM12, G6PC3,
ETV5, EPGN, CDC42EP1, RHOC, SLMAP, SCAF1, RRAS, NPHP1, FNDC3B, EXOC5, AP5M1, SLC38A12, NAT9, SH2D3A, AARSD1, SNURF, SNRPN, DDX49, COPE, NAMPT, SLC25A36, INTS11, CPTP, RLN3, PPFIBP1,
FST, UBQLN4, LAMTOR2, CEP295, DDI2, POFUT2, TSLIG3B, ZFP57, NDUFS1, EEF1B2, SHMT2, CNOT12, HSPG2, EXOC6, AHNAK2, SP3, GPD2, ELF3, PLEKHF2, GTF2H2, YBX2, BIRC3, ATG9B, AMER1, ABCB8,
PNRC2, PPAT, PAICS, ENSA, DUX4, S100A8, NREP, GCSAM, MATR3, NLE1, TYW2, LGR4, RAP2A, EDN1, YARS2, BTG1, IFNGR1, PACSIN2, MFAP4, PPIP5K2, GIN1, CLSTN1, FUT4, TMEM263, EIF2AK2,
SPRED1, TMEM87B, ENOX2, BBS1, UBE3B, MKNK1, FTH1, CCAR2, PRPSAP1, STAT2, PIWIL2, MYDGF, BTBD16, APOF, DYNLL2, UBE3C, TRAK2, STRADB, KRT5, CASC3, ANKRD40CL, HNRNPD, DSC1, TMEM51, BBOX1,
RNF214, PCSK7, KALRN, ARHGEF7, PPME1, C2CD3, RPAP3, IGSF23, TCOF1, ODC1, CD320, SERPINF1, KIF21B, CLIC4, KCNV1, GRAMD1C, SERF2, PEBP4, ZNG1E, B2M, TYW1B, PKD1L2, GALM, B4GALT6, SP100,
RNF115, POLR3C, UHRF1, UBA3, RPL3L, LARP1, ARL6IP5, TFRC, SIAH2, TPP2, PDXDC1, MATN2, IDH1, KDSR, GSR, EIF3A, SPC24, SGSM3, CDR2, ZNF507, SMIM10L1, PRH1-TAS2R14, EGFR, LMNA, IL24,
CLIP4, OSGIN2, AHCY, TFAP2A, FHL2, CDYL, FPGS, RIPOR1, PROB1, OTUD3, MZB1, CAVIN3, GGCT, AVPR2, PLK4, WDR74, RMDN1, RBM24, NNAT, CPNE3, CGRRF1, BLCAP, FLNB, CTDSPL2, ZNF641,
TMTC2, PTPN9, PIK3C2G, NR1D2, NKIRAS1, KDM7A, IRX4, ARMC1, TNIK, THOC5, PTPN12, LAMB1, CD2AP, TEF, SUFU, ACTR1A, TYW1, SBDS, KDM5B, TRANK1, PRTFDC1, CDON, GRK6, PRAG1, NBL1,
LOC730098, DSE, CCL27, PLD1, CCDC39, EEIG2, MLANA, RPL17-C18orf32, RPL17, GLOD5, SPPL2B, SLC1A5, LSM7, RNF146, TNFRSF10B, HTRA2, GFOD1, DQX1, H4C11, DAB2, ZNF148, GPR107, CLEC2B, TNFRSF10D, RBFOX2,
SPARC, POMP, LTBP4, WASF1, CDC40, PPM1G, OR10G7, NFATC4, TIGD2, MEST, HIF1A, KDM6B, C6orf136, SF3B2, GAL3ST3, RBM4, ZNF239, ANKRD40, XKR8, ARHGAP27, AP3M2, CD55, TSKU, STC2, UAP1,
TTC14, PRELID3A, KIF1C, INCA1, DDX59, PSAPL1, COQ10B, C11orf42, RBM15, PRXL2C, LY6E, PXDN, NBN, ELF4, TGIF1, MIDEAS, GREB1, ERVW-1, FAM107B, SLC1A3, RMDN3, FRS2, ZNF749, UGT1A7, NR4A1,
MGST3, LTB4R, TMEM52, PSTPIP2, CALML6, ACBD6, SLC26A9, ME2, ACBD5, ABCD3, NAV1, TBCK, SLC16A6, KLRC2, GPHN, ARSG, AIMP1, SH3PXD2B, ABCF3, RGPD2, RGPD1, LHX1, GEM, TMEM254, CYP4V2,
GATAD1, ETV1, ZNF572, SEL1L, BST1, MOB3C, SHOC2, PBLD, HNRNPH3, BBIP1, DCP1A, TMEM154, GSX1, STX16, FBXO5, WBP4, TBC1D19, ELF1, RASSF8, MICALL2, STX10, PLA2G2F, RMP64, IER2, ALDH3B2,
H2BC5, H1-4, STX4, GNE, YPEL2, TMEM59L, STS, FUBP1, DNAJB4, CRY1, CRLF1, ZNG1B, AFTPH, CCDC24, PRKD3, PUS10, PEX13, ZNF335, WDR6, IFIT5, DRC8, USP40, MRTFA, HSH2D, CAPNS1,
STON1-GTF2A1L, STON1, PDE4D, TBX6, SLX4IP, MKKS, LGMN, DDAH1, CCN1, ZNF181, METTL8, DCAF17, CA2, ZNF277, ZC3H18, SLC9A9, DOCK4, BSG, H4C15, H4C14, H2BC21, H2AC21, H2AC20, FEM1A, CCL20,
ZNG1C, WDR44, TBC1D15, NDUFAF4, KLHL32, VPS26C, COX7A1, NDST1, VWA3B, TRMT6, MCM8, LSM1, BAG4, AP2M1, OPA1, GAS6, EXOC1, HID1, FRMPD2, CTDSP1, ZNF546, TNFRSF10C, PRMT1, CES3, FAM241B
